Organism: Escherichia coli K-12
Source: Gene Ontology annotations
Aspect: molecular function
Evidence codes: IDA direct assay; IEA electronic annotation

Genes annotated directly (1):
- epd: enables, IDA PMID:7751290; IEA

GO term: erythrose-4-phosphate dehydrogenase (NAD+) activity
Catalysis of the reaction: D-erythrose 4-phosphate + H2O + NAD+ = 4-phospho-D-erythronate + 2 H+ + NADH.
Identifier: GO:0048001
Parent terms: is a oxidoreductase activity, acting on the aldehyde or oxo group of donors, NAD or NADP as acceptor
